Disease: congenital fibrosis of the extraocular muscles 5
Species: Homo sapiens
Database: Alliance of Genome Resources disease annotations
Description: A congenital fibrosis of the extraocular muscles that has material basis in homozygous or compound heterozygous mutation in the COL25A1 gene on chromosome 4q25.
Identifier: DOID:0081020
Synonyms: CFEOM5; COL25A1-RELATED CONDITION; congenital fibrosis of extraocular muscles 5
Parent terms: is a autosomal recessive disease; is a congenital fibrosis of the extraocular muscles; is a Hereditary Eye Diseases
Evidence codes: IAGP association of genotype and phenotype

Associated genes (1):
- COL25A1 (collagen type XXV alpha 1 chain): implicated, IAGP
